GO term: NAD+ metabolic process
Species: Xenopus laevis
Database: Gene Ontology annotations
Description: The chemical reactions and pathways involving nicotinamide adenine dinucleotide (NAD+), a coenzyme that interconverts with its reduced form, NADH, in many redox and catabolic reactions.
Identifier: GO:0019674
Synonyms: NAD (oxidized) metabolic process; NAD (oxidized) metabolism; NAD metabolic process; NAD metabolism; nicotinamide adenine dinucleotide metabolic process; nicotinamide adenine dinucleotide metabolism
Parent terms: is a purine nucleotide metabolic process; is a nicotinamide nucleotide metabolic process
Child terms with annotated genes: NADP+ biosynthetic process (2); NAD+ biosynthetic process (10); malate-aspartate shuttle (3)
Aspect: biological process
Evidence codes: IEA electronic annotation

Genes annotated directly (2):
- nadk2.S (NAD kinase 2, mitochondrial S homeolog): acts upstream of or within, IEA
- nadk.L (NAD kinase L homeolog): acts upstream of or within, IEA

Further genes annotated to more specific terms (13):
- aspdh.S (aspartate dehydrogenase domain containing S homeolog)
- naprt.S (nicotinate phosphoribosyltransferase S homeolog)
- haao.L (3-hydroxyanthranilate 3,4-dioxygenase L homeolog)
- slc25a12.L (solute carrier family 25 member 12 L homeolog)
- nadsyn1.L (NAD synthetase 1 L homeolog)
- slc25a13.L (solute carrier family 25 member 13 L homeolog)
- nampt.L (nicotinamide phosphoribosyltransferase L homeolog)
- nmnat1.L (nicotinamide nucleotide adenylyltransferase 1 L homeolog)
- qprt.L (quinolinate phosphoribosyltransferase L homeolog)
- slc25a13.S (solute carrier family 25 member 13 S homeolog)
- afmid.L (arylformamidase L homeolog)
- nampt.S (nicotinamide phosphoribosyltransferase S homeolog)
- kynu.L (kynureninase L homeolog)
